Organism: Homo sapiens
Source: ChEA3 tissue library, adipose
Content: genes co-expressed with the factor in samples of this tissue

Co-expressed genes (300):
USP17L17, MED15P7, TEKTL1, RPL7AP61, HCG19P, CBX1P5, POU5F1P2, MED15P8, SALL1P1, PRAMEF27, TEX28, OR5BD1P, AC152010.1, SPATA31A5, KRT127P, KRTAP10-8, KRT126P, DUX4L4, COL11A2P1, OR2G6, DNM1P50, FGFR3P5, AKAP8P1, ACTL9, IRX1P1,
MROH4P, OR10G9, GPR148, TUBB8P5, RP11-548K12.5, RP11-548K12.13, GPR32P1, OR2M4, SERPINA13P, GARIN3, RP11-23J9.3, CH507-254M2.6, MRE11P1, TEX13B, CT47A11, AC124944.4, PRAMEF32P, DUX4L16, SLC29A4P2, NTF6G, OR52R1, GARIN5B, CLUHP11, FEM1AP3, SPATA31A1,
MMD2, IFNL4P1, RP11-1223D19.6, OR4F8P, RESP18, KRTAP6-3, USP17L24, USP17L25, USP17L26, RP11-342M3.2, ZNF646P1, MTND5P31, AGGF1P6, OR2Y1, RP11-395L14.13, PROKR2, OR6W1P, TTLL8, TRIM49C, MAGEB1, GRAMD4P2, OR4K15, IGHV3-32, FGFR3P1, MTCO2P23,
HOXB1, RP11-451H23.2, FEV, MYCLP1, AC134915.1, RP11-19P22.7, RP11-72M10.7, OR2T35, AC079355.1, ELL2P3, SPMAP2, CTD-3187F8.7, MTND6P14, OR7C2, AC114783.1, SLC7A15P, KRTAP13-2, IGLCOR22-1, KIR2DL5A, RP3-407E4.3, YWHAQP9, IGHV3-29, C1QBPP1, DKKL1P1, OR4M1,
PTCD2P1, RP4-736I12.1, RP11-21C4.5, GSX1, FOXN1, FAM90A27P, UBTFL8, RP11-78E6.1, OR1A1, OR4A21P, GTF2IP2, RP11-388E23.3, CSTP1, XXBAC-B33L19.10, ABCF2P2, IFNA12P, HTR5A, PSMB11, CHEK2P3, OR4X1, CTC-459F4.7, OR4C9P, SUN5, RP4-682E18.1, MSANTD2P1,
OPN1MW, TMEM235, NGB, OR2P1P, GAGE12H, SNRPGP16, RP11-375N15.1, OR10AF1P, FAM218BP, LPCAT2BP, MAGEA7P, LYPLA1P2, RP11-98L5.5, CHRNA4, OR8K4P, PRAMEF26, USP17L14P, ARIH2P1, CST13P, UBFD1P1, TGM6, RP11-304C16.2, OR5M14P, CST9LP1, RP11-392L5.2,
RPP40P2, SLC20A1P3, RP11-353J17.3, RP11-26C10.1, CT47B1, TOMM22P6, KNCN, OR7E43P, HIGD1AP6, RP1-203C2.4, MTND3P24, RP11-366M4.18, RP11-559N14.6, NR5A1, MTND1P26, RP11-728D14.6, OR5A2, DUX4L13, RP11-359H3.4, SCRT2, HES3, RP11-810H18.1, PRELID3BP1, REXO1L2P, RP1-142F18.2,
RP11-794P6.2, LEUTX, RP11-493E3.2, IFNWP15, OR5AQ1P, FOXB1, SPATA31E3P, PAX2, CREB3L3, EPHA8, SLC32A1, PUDPP3, CTD-2613O8.1, RP11-380N8.6, RP4-657M3.2, KRT8P17, OR5P3, EEF1A1P37, HSPD1P15, OR8J2, RP11-656A10.1, OR1E3, RP11-216M21.9, AC006335.6, SOHLH1,
ODF4, RP11-149P14.1, IGLVIV-53, RP11-959I15.1, RP3-406C18.2, GGT3P, B3GNTL1P2, USP17L27, USP17L28, USP17L29, USP17L30, SCRT1, RP11-989E6.1, MTCYBP10, GAPDHP57, ZAN, CTD-2616J11.15, NPBWR2, MTND1P20, NANOS2, FKBP4P7, EPS8L3, KCNT1, RP11-498M14.1, TGIF2LX,
PGBD4P4, OR52E8, OR7E10P, CTD-3051L14.13, AP006288.1, ADAD1P2, COTL1P1, KLF18, SUMO2P2, RP11-1267H10.1, OR9K1P, AC004866.3, ACTL6B, KRT3, RP11-486O13.3, NEK4P2, RP11-377H23.1, FAM47DP, MTND6P20, LCE3E, KRTAP10-13P, KRT128P, Z84721.4, MARK2P11, OR10J7P,
MTND6P8, OR51T1, FTLP13, RP11-178C3.7, AP001342.1, RP11-109E12.4, HMGN2P26, ZNRF4, BECN1P2, CCDC185, KRT17P6, IGLV10-67, RP11-480G7.3, RP11-621H8.1, SPPL2C, RP11-775A1.2, RP1-288M22.1, FGF3, CSHL1, VN1R64P, OR5M8, FGFR3P6, AGGF1P4, RP11-810F22.1, MTND4LP26,
RP11-635O16.1, DUX4L19, OR51A6P, HNRNPRP2, RPP40P1, AC006262.11, RP11-19H6.1, OR10P1, OR2BH1P, GNG13, KRTAP10-11, RP11-536C10.14, LLNLR-304A6.2, ATP5MC1P1, POM121L6P, RP11-453N3.1, BRD7P6, OR4A43P, MARK2P10, OR52L1, CARS1P1, PRR20A, PRR20B, PRR20D, PRR20E

Transcription factor: NOBOX (NOBOX oogenesis homeobox)
